Organism: Homo sapiens
Source: Gene Ontology annotations
Aspect: biological process
Evidence codes: IMP mutant phenotype

Genes annotated directly (1):
- HNRNPU (heterogeneous nuclear ribonucleoprotein U): involved in, IMP PMID:21242313

Further genes annotated to more specific terms (1):
- MAPRE1 (microtubule associated protein RP/EB family member 1)

GO term: protein localization to spindle microtubule
A process in which a protein is transported to, or maintained in, a location within a spindle microtubule.
Identifier: GO:1902889
Synonyms: protein localisation in spindle microtubule; protein localisation to spindle microtubule; protein localization in spindle microtubule
Parent terms: is a protein localization to microtubule
Child terms with annotated genes: protein localization to astral microtubule (1)
